Organism: Gallus gallus
Source: Gene Ontology annotations
Aspect: molecular function
Further genes annotated only to more specific terms: 736
Evidence codes: IBA biological aspect of ancestor; IEA electronic annotation; ISS sequence or structural similarity

Genes annotated directly (6):
- AVPR2C (arginine vasopressin receptor 2C): enables, ISS
- CD28 (CD28 molecule): enables, IEA; ISS
- CD79B (CD79b molecule): contributes to, IBA | enables, IEA
- LAG3 (lymphocyte activating 3): enables, IBA; IEA
- LMBR1L (limb development membrane protein 1 like): enables, IBA; IEA
- LYVE1 (lymphatic vessel endothelial hyaluronan receptor 1): enables, IBA; IEA

Genes annotated directly: enables, IEA (122):
A0A8V0XTP1 A0A8V0XYT9 A0A8V0Z118 A0A8V0Z8G0 ADCYAP1R1 ADGRA1 ADGRA2 ADGRA3 ADGRB2 ADGRB3 ADGRD1 ADGRD2 ADGRF4 ADGRF5 ADGRG1 ADGRG2 ADGRG3 ADGRG5 ADGRG6 ADGRG7 ADGRL2 ADGRL3 ADGRL4 ADGRV1 BMPR1B
CALCR CALCRL CD247 CELSR2 CELSR3 CHRNA1 CHRNA10 CHRNA2 CHRNA3 CHRNA4 CHRNA5 CHRNA6 CHRNA7 CHRNA8 CHRNA9 CHRNB1 CHRNB2 CHRNB3 CHRNB4 CHRND CHRNG CRHR1 CRHR2 EGFR EPHB3
ERBB2 ERBB3 FAS FCER1G FLT3 FZD1 FZD10 FZD2 FZD3 FZD4 FZD5 FZD6 FZD7 FZD8 FZD9 GABRA1 GABRA2 GABRA3 GABRA4 GABRA5 GABRA6 GABRB2 GABRB3 GABRD GABRE
GABRG1 GABRG2 GABRG3 GABRP GABRQ GABRR1 GABRR2 GABRR3 GCGR GHRHR GHRHR-LR GIPR GLP2R GLRA1 GLRA2 GLRA3 GLRA4 GLRB GPR158 HTR3A HTR3AL ITGB2 LGR4 LGR5 LOC378902
LOC428277 LOC428967 LOC771308 LOC772096 NOTCH1 PLXNA2 PLXNB2 PTH1R RYK SCTR SEMA4D SMO TLR16 TLR2A TLR2B TLR3 TLR4 TLR5 TNFRSF11A TREM2 VIPR1 VIPR2

Genes annotated directly: enables, IBA (116):
CHIR3A4, LOC428421, CHIR6A6, LOC121108657, A0A8V0XMW1, A0A8V0XW37, A0A8V0XIC5, CHIR3B3, A0A8V0XSI1, CHIR1AB22, A0A8V0XJ88, CHIRL15, A0A8V0XHN4, PLA2R1, A0A8V0XP72, A0A8V0XG42, CHIR3B7, CHIR-IG1-5, A0A8V0XQY5, A0A8V0X546, A0A8V0XUP6, EDA2R, A0A8V1ALH1, A0A8V0XGV9, A0A8V0XN96,
A0A8V0XM12, CHIR2AB3, A0A8V0XQP1, A0A8V0X4Z1, LOC101748032, CHIRL2, A0A8V0XS09, A0A8V0X2K2, A0A8V0XS59, A0A8V0XRZ0, CHIR3B10, CHIR3B8, CHIR6A5, A0A8V0XVX2, MRC2, CHIR1AB17, A0A8V0X714, A0A8V0X752, NRXN1, A0A8V0XNV4, A0A8V0XL17, A0A8V0XQJ5, A0A8V0XR74, CHIR1AB14, CHIR3B1,
TNFRSF19, A0A8V0XM44, ANTXRL, A0A8V0XNQ8, A0A8V0XS98, IGSF1, CD44, A0A8V0XU54, A0A8V0XNY1, CHIR3B5, CHIRL11, A0A8V0XQQ7, A0A8V0XNY5, A0A8V0XVF3, LMBR1, A0A8V0XKI9, MRC5, A0A8V0XKN6, LY75, NRXN3, CHIR3A1, A0A8V0XJJ2, MRC4, A0A8V0XLQ5, A0A8V0X4S3,
A0A8V0XIN9, A0A8V0XMI8, CHIR3A3, KRABZFP, A0A8V0XMS2, CHIRL12, CD300LG, CHIR2A13, KREMEN1, A0A8V0XQE7, CHIR1B1, A0A8V0X777, A0A8V0XNK9, CHIR6B1, CHIR6B2, A0A8V0XQB0, CHIR2AB4, CHIR2AB2, ANTXR2, CHIR3B14, MRC3, A0A8V0XSW7, A0A8V0XGL5, LOC771876, A0A8V0XKU8,
PIGR, A0A8V0X4X5, A0A8V0XSB1, CHIR1AB18, A0A8V0X6M9, MILR1, A0A8V0XRC3, A0A8V0XGJ2, CHIR6A8, A0A8V0XMU8, CHIR1AB2, CHIR4AB1, A0A8V0XQT2, PECAM1, A0A8V0XND3, FCRL4

Genes annotated directly: enables, IEA; IBA (6):
- A0A3Q3ASC7
- CD3D (CD3 delta subunit of T-cell receptor complex)
- CD3E (CD3 epsilon subunit of T-cell receptor complex)
- CD72 (CD72 molecule)
- CD72L1 (CD72 molecule like 1)
- CD72L2 (CD72 molecule like 2)

GO term: transmembrane signaling receptor activity
Combining with an extracellular or intracellular signal and transmitting the signal from one side of the membrane to the other to initiate a change in cell activity or state as part of signal transduction.
Identifier: GO:0004888
Synonyms: transmembrane signalling receptor activity
Parent terms: is a signaling receptor activity
Child terms with annotated genes: opsonin receptor activity (1); complement receptor activity (6); cytokine receptor activity (83); G protein-coupled receptor activity (589); olfactory receptor activity (232); osmosensor activity (4); death receptor activity (7); netrin receptor activity (4); axon guidance receptor activity (10); glutamate receptor activity (21); hedgehog receptor activity (3); sulfonylurea receptor activity (2); taste receptor activity (7); acetylcholine receptor activity (15); nucleotide receptor activity (19); GABA receptor activity (21); semaphorin receptor activity (10); transmembrane receptor protein phosphatase activity (3); transmembrane receptor protein kinase activity (71); immunoglobulin receptor activity (1); MHC class I receptor activity (2); MHC class II receptor activity (2); apolipoprotein A-I receptor activity (2); collagen receptor activity (5); neuregulin receptor activity (2); Wnt receptor activity (14); serotonin receptor activity (2)
